microRNA set: RP3-486L4.3
Species: Homo sapiens
Database: miEAA, NPInter mature

microRNAs (1):
- hsa-miR-106a-3p
